protein serine/threonine kinase activator activity
Candidozyma auris, Gene Ontology annotations

Binds to and increases the activity of a protein serine/threonine kinase.

Identifier: GO:0043539
Synonyms: protein ser/thr kinase activator activity
Parent terms: is a protein kinase activator activity
Child terms with annotated genes: cyclin-dependent protein serine/threonine kinase activator activity (4)
Aspect: molecular function
Evidence codes: IEA electronic annotation

Genes annotated directly (3):
- B9J08_001094: enables, IEA
- B9J08_000269: enables, IEA
- B9J08_002088: enables, IEA

Further genes annotated to more specific terms (4):
B9J08_002048, B9J08_003115, B9J08_003856, B9J08_005250
